Phenotype: Truncal ataxia
Species: Homo sapiens
Database: Human Phenotype Ontology gene annotations
Description: Truncal ataxia is a sign of ataxia characterized by instability of the trunk. It usually occurs during sitting.
Identifier: HP:0002078
Synonyms: Instability or lack of coordination of central trunk muscles; Trunk ataxia
Parent terms: is a Ataxia
Child terms with annotated genes: Progressive truncal ataxia (2)

Genes with this phenotype in their diseases (87):
- ABCD1 (ATP binding cassette subfamily D member 1): adrenoleukodystrophy (OMIM:300100)
- ADGRG1 (adhesion G protein-coupled receptor G1): bilateral frontoparietal polymicrogyria (OMIM:606854, 3/3)
- ANO10 (anoctamin 10): Adult-onset autosomal recessive cerebellar ataxia (ORPHA:284289, frequent); autosomal recessive spinocerebellar ataxia 10 (OMIM:613728)
- AP2M1 (adaptor related protein complex 2 subunit mu 1): intellectual developmental disorder 60 with seizures (OMIM:618587, 3/4)
- APTX (aprataxin): ataxia, early-onset, with oculomotor apraxia and hypoalbuminemia (OMIM:208920)
- ASPNAT (aspartate N-acetyltransferase): N-acetylaspartate deficiency (OMIM:614063, 1/1)
- ATCAY (ATCAY kinesin light chain interacting caytaxin): Cerebellar ataxia, Cayman type (ORPHA:94122, frequent); Cayman type cerebellar ataxia (OMIM:601238)
- ATG5 (autophagy related 5): spinocerebellar ataxia, autosomal recessive 25 (OMIM:617584, 2/2)
- ATN1 (atrophin 1): Dentatorubral pallidoluysian atrophy (ORPHA:101, frequent)
- ATP1A3 (ATPase Na+/K+ transporting subunit alpha 3): cerebellar ataxia-areflexia-pes cavus-optic atrophy-sensorineural hearing loss syndrome (OMIM:601338)
- ATP2B3 (ATPase plasma membrane Ca2+ transporting 3): X-linked non progressive cerebellar ataxia (ORPHA:314978, frequent)
- ATP8A2 (ATPase phospholipid transporting 8A2): cerebellar ataxia, impaired intellectual development, and dysequilibrium syndrome 4 (OMIM:615268, 4/4)
- ATXN1 (ataxin 1): spinocerebellar ataxia type 1 (OMIM:164400)
- ATXN3 (ataxin 3): Machado-Joseph disease (OMIM:109150)
- BCL11A (BCL11 transcription factor A): Dias-Logan syndrome (OMIM:617101, 1/8)
- CACNA1A (calcium voltage-gated channel subunit alpha1 A): spinocerebellar ataxia type 6 (OMIM:183086, 1/5)
- CACNB4 (calcium voltage-gated channel auxiliary subunit beta 4): episodic ataxia type 5 (OMIM:613855, 1/9); epilepsy, idiopathic generalized, susceptibility to, 9 (OMIM:607682, 1/11); Episodic ataxia type 5 (ORPHA:211067, frequent)
- CEP120 (centrosomal protein 120): Joubert syndrome 31 (OMIM:617761, 2/4)
- CERS1 (ceramide synthase 1): progressive myoclonic epilepsy type 8 (OMIM:616230, 1/1)
- COG5 (component of oligomeric golgi complex 5): COG5-CDG (ORPHA:263487, occasional); COG5-congenital disorder of glycosylation (OMIM:613612)
- COX10 (cytochrome c oxidase assembly factor heme A:farnesyltransferase COX10): mitochondrial complex IV deficiency, nuclear type 1 (OMIM:220110, 11/11)
- COX15 (cytochrome c oxidase assembly factor COX15): mitochondrial complex IV deficiency, nuclear type 1 (OMIM:220110, 11/11)
- COX6B1 (cytochrome c oxidase subunit 6B1): mitochondrial complex IV deficiency, nuclear type 1 (OMIM:220110, 11/11); mitochondrial complex IV deficiency, nuclear type 7 (OMIM:619051)
- CWF19L1 (CWF19 like cell cycle control factor 1): autosomal recessive spinocerebellar ataxia 17 (OMIM:616127, 2/2); Autosomal recessive cerebellar ataxia due to CWF19L1 deficiency (ORPHA:453521, frequent)
- CYP7B1 (cytochrome P450 family 7 subfamily B member 1): Autosomal recessive spastic paraplegia type 5A (ORPHA:100986, occasional)
- DAB1 (DAB adaptor protein 1): Spinocerebellar ataxia type 37 (ORPHA:363710, frequent)
- DARS2 (aspartyl-tRNA synthetase 2, mitochondrial): Leukoencephalopathy with brain stem and spinal cord involvement-high lactate syndrome (ORPHA:137898, very rare)
- DOHH (deoxyhypusine hydroxylase): neurodevelopmental disorder with microcephaly, cerebral atrophy, and visual impairment (OMIM:620066, 1/5)
- EBF3 (EBF transcription factor 3): hypotonia, ataxia, and delayed development syndrome (OMIM:617330, 5/8)
- EEF2 (eukaryotic translation elongation factor 2): spinocerebellar ataxia type 26 (OMIM:609306); Spinocerebellar ataxia type 26 (ORPHA:101112, frequent)
- EIF2AK2 (eukaryotic translation initiation factor 2 alpha kinase 2): leukoencephalopathy, developmental delay, and episodic neurologic regression syndrome (OMIM:618877, 3/9)
- FASTKD2 (FASTK mitochondrial RNA regulator 2): mitochondrial complex IV deficiency, nuclear type 1 (OMIM:220110, 11/11)
- FGF14 (fibroblast growth factor 14): Spinocerebellar ataxia type 27A (ORPHA:98764, frequent)
- GBA2 (glucosylceramidase beta 2): Autosomal recessive cerebellar ataxia with late-onset spasticity (ORPHA:352641, very rare); Autosomal recessive spastic paraplegia type 46 (ORPHA:320391, occasional)
- GRID2 (glutamate ionotropic receptor delta type subunit 2): autosomal recessive spinocerebellar ataxia 18 (OMIM:616204, 7/7); Autosomal recessive congenital cerebellar ataxia due to GRID2 deficiency (ORPHA:363432, very frequent)
- HARS1 (histidyl-tRNA synthetase 1): Usher syndrome type 3B (OMIM:614504, 3/3)
- HIBCH (3-hydroxyisobutyryl-CoA hydrolase): Neurodegeneration due to 3-hydroxyisobutyryl-CoA hydrolase deficiency (ORPHA:88639, frequent); 3-hydroxyisobutyryl-CoA hydrolase deficiency (OMIM:250620, 1/1)
- ITPR1 (inositol 1,4,5-trisphosphate receptor type 1): spinocerebellar ataxia type 29 (OMIM:117360, 6/6); spinocerebellar ataxia type 15/16 (OMIM:606658, 5/5)
- KCND3 (potassium voltage-gated channel subfamily D member 3): Spinocerebellar ataxia type 19/22 (ORPHA:98772, frequent); spinocerebellar ataxia type 19/22 (OMIM:607346)
- KCTD7 (potassium channel tetramerization domain containing 7): progressive myoclonic epilepsy type 3 (OMIM:611726, 3/3)
- LRPPRC (leucine rich pentatricopeptide repeat containing): congenital lactic acidosis, Saguenay-Lac-Saint-Jean type (OMIM:220111, 1/10)
- MAST1 (microtubule associated serine/threonine kinase 1): mega-corpus-callosum syndrome with cerebellar hypoplasia and cortical malformations (OMIM:618273, 1/6)
- MECP2 (methyl-CpG binding protein 2): Rett syndrome (OMIM:312750)
- MOCS3 (molybdenum cofactor synthesis 3): Molybdenum cofactor deficiency, type B2 (OMIM:621373, 1/1)
- MSTO1 (misato mitochondrial distribution and morphology regulator 1): mitochondrial myopathy-cerebellar ataxia-pigmentary retinopathy syndrome (OMIM:617675)
- MT-TN (mitochondrially encoded tRNA asparagine): mitochondrial complex IV deficiency, nuclear type 1 (OMIM:220110, 11/11)
- MT-TS1 (mitochondrially encoded tRNA serine 1 (UCN)): mitochondrial complex IV deficiency, nuclear type 1 (OMIM:220110, 11/11)
- NDUFA13 (NADH:ubiquinone oxidoreductase subunit A13): mitochondrial complex I deficiency, nuclear type 28 (OMIM:618249, 1/2)
- NKX6-2 (NK6 homeobox 2): spastic ataxia 8, autosomal recessive, with hypomyelinating leukodystrophy (OMIM:617560, 5/7)
- NOP56 (NOP56 ribonucleoprotein): spinocerebellar ataxia type 36 (OMIM:614153, 14/14); Spinocerebellar ataxia type 36 (ORPHA:276198, very frequent)
- OPA1 (OPA1 mitochondrial dynamin like GTPase): Behr syndrome (OMIM:210000, 1/4)
- PEX10 (peroxisomal biogenesis factor 10): Autosomal recessive ataxia due to PEX10 deficiency (ORPHA:247815, frequent)
- PIGA (phosphatidylinositol glycan anchor biosynthesis class A): multiple congenital anomalies-hypotonia-seizures syndrome 2 (OMIM:300868, 1/1)
- POLG (DNA polymerase gamma, catalytic subunit): progressive external ophthalmoplegia with mitochondrial DNA deletions, autosomal recessive 1 (OMIM:258450, 1/1)
- POLR1A (RNA polymerase I subunit A): leukodystrophy, hypomyelinating, 27 (OMIM:620675, 3/3)
- POLR3A (RNA polymerase III subunit A): Wiedemann-Rautenstrauch syndrome (OMIM:264090); Wiedemann-Rautenstrauch syndrome (ORPHA:3455, frequent)
- PPP1R15B (protein phosphatase 1 regulatory subunit 15B): microcephaly, short stature, and impaired glucose metabolism 2 (OMIM:616817, occasional)
- PRNP (prion protein (Kanno blood group)): Gerstmann-Straussler-Scheinker syndrome (OMIM:137440)
- PTBP1 (polypyrimidine tract binding protein 1): STAD syndrome (OMIM:621495, 1/22)
- RNU12 (RNA, U12 small nuclear): autosomal recessive spinocerebellar ataxia 33 (OMIM:620208, 6/6)
- SCO1 (synthesis of cytochrome C oxidase 1): mitochondrial complex IV deficiency, nuclear type 1 (OMIM:220110, 11/11)
- SCO2 (synthesis of cytochrome C oxidase 2): mitochondrial complex IV deficiency, nuclear type 1 (OMIM:220110, 11/11)
- SDHA (succinate dehydrogenase complex flavoprotein subunit A): neurodegeneration with ataxia and late-onset optic atrophy (OMIM:619259, 1/2); mitochondrial complex II deficiency, nuclear type 1 (OMIM:252011, 1/1)
- SHMT2 (serine hydroxymethyltransferase 2): neurodevelopmental disorder with cardiomyopathy, spasticity, and brain abnormalities (OMIM:619121, 1/4)
- SLC1A3 (solute carrier family 1 member 3): episodic ataxia type 6 (OMIM:612656, 1/1)
- SLC25A15 (solute carrier family 25 member 15): ornithine translocase deficiency (OMIM:238970, 1/2)
- SLC30A10 (solute carrier family 30 member 10): Cirrhosis-dystonia-polycythemia-hypermanganesemia syndrome (ORPHA:309854, occasional)
- SLC52A3 (solute carrier family 52 member 3): Brown-Vialetto-van Laere syndrome 1 (OMIM:211530, 1/9)
- SLC9A6 (solute carrier family 9 member A6): Christianson syndrome (OMIM:300243); Christianson syndrome (ORPHA:85278, very frequent)
- SPTBN2 (spectrin beta, non-erythrocytic 2): Spectrin-associated autosomal recessive cerebellar ataxia (ORPHA:352403, frequent)
- STUB1 (STIP1 homology and U-box containing protein 1): autosomal recessive spinocerebellar ataxia 16 (OMIM:615768, 6/6); Autosomal recessive cerebellar ataxia due to STUB1 deficiency (ORPHA:412057, very frequent)
- SURF1 (SURF1 cytochrome c oxidase assembly factor): mitochondrial complex IV deficiency, nuclear type 1 (OMIM:220110, 11/11)
- SYT14 (synaptotagmin 14): autosomal recessive spinocerebellar ataxia 11 (OMIM:614229, 2/2); Autosomal recessive cerebellar ataxia-psychomotor delay syndrome (ORPHA:284271, very frequent)
- TACO1 (translational activator of cytochrome c oxidase I): mitochondrial complex IV deficiency, nuclear type 1 (OMIM:220110, 11/11)
- TPK1 (thiamin pyrophosphokinase 1): childhood encephalopathy due to thiamine pyrophosphokinase deficiency (OMIM:614458, 1/5)
- TRAPPC11 (trafficking protein particle complex subunit 11): autosomal recessive limb-girdle muscular dystrophy type R18 (OMIM:615356, 5/8); TRAPPC11-related limb-girdle muscular dystrophy R18 (ORPHA:369840, occasional); Intellectual disability-hyperkinetic movement-truncal ataxia syndrome (ORPHA:369847, frequent)
- TTBK2 (tau tubulin kinase 2): spinocerebellar ataxia type 11 (OMIM:604432, 18/18)
- TTR (transthyretin): amyloidosis, hereditary systemic 1 (OMIM:105210, 1/4)
- UNC13A (unc-13 homolog A): neurodevelopmental disorder with speech delay, movement abnormalities, and seizures (OMIM:621456, 1/1)
- UROC1 (urocanate hydratase 1): urocanic aciduria (OMIM:276880, 1/1); Urocanic aciduria (ORPHA:210128, very frequent)
- VLDLR (very low density lipoprotein receptor): cerebellar ataxia, impaired intellectual development, and dysequilibrium syndrome 1 (OMIM:224050, 4/4)
- VPS13D (vacuolar protein sorting 13 homolog D): Autosomal recessive cerebellar ataxia-movement disorder syndrome (ORPHA:95434, very frequent)
- VPS41 (VPS41 subunit of HOPS complex): Autosomal recessive cerebellar ataxia-movement disorder syndrome (ORPHA:95434, very frequent)
- VWA3B (von Willebrand factor A domain containing 3B): spinocerebellar ataxia, autosomal recessive 22 (OMIM:616948)
- WDR81 (WD repeat domain 81): cerebellar ataxia, impaired intellectual development, and dysequilibrium syndrome 2 (OMIM:610185)
- ZIC1 (Zic family zinc finger 1): Isolated Dandy-Walker malformation (ORPHA:217, very rare)
- ZIC4 (Zic family zinc finger 4): Isolated Dandy-Walker malformation (ORPHA:217, very rare)

Genes in whose patients this phenotype was looked for and not seen (1):
- PPFIA3 (PPFI scaffold protein A3): PPFIA3-related neurodevelopmental disorder (OMIM:621122, 0/5)

Further genes annotated to more specific terms (1):
- SACS (sacsin molecular chaperone)
